Organism: Homo sapiens
Source: Harmonizome dataset PFOCR Pathway Figure Associations 2023
Set type: pathway

Genes (13):
- STAT3 (signal transducer and activator of transcription 3)
- VAV1 (vav guanine nucleotide exchange factor 1)
- SRC (SRC proto-oncogene, non-receptor tyrosine kinase)
- KIT (KIT proto-oncogene, receptor tyrosine kinase)
- LAT2 (linker for activation of T cells family member 2)
- JAK2 (Janus kinase 2)
- SYK (spleen associated tyrosine kinase)
- LYN (LYN proto-oncogene, Src family tyrosine kinase)
- BTK (Bruton tyrosine kinase)
- FYN (FYN proto-oncogene, Src family tyrosine kinase)
- GAB2 (GRB2 associated binding protein 2)
- STAT1 (signal transducer and activator of transcription 1)
- GRB2 (growth factor receptor bound protein 2)

Set: PMC2669301__F1
Tyrosine kinase network regulating mast cell activation (Pathway Figure Optical Character Recognition, )
Study: PMC2669301
Link: https://pfocr.wikipathways.org/figures/PMC2669301__F1.html
